microRNA set: calcium-dependent cell-cell adhesion via plasma membrane cell adhesion molecules
Species: Homo sapiens
Database: miEAA, miRPathDB GO Biological process mature

microRNAs (1):
- hsa-miR-31-3p
